Organism: Homo sapiens
Source: Enrichr library PFOCR Pathways 2023
Set type: genes read from a pathway figure of a published paper
Resource: https://pfocr.wikipathways.org/

Genes (11):
AREG, CCN1, CCN2, DKK1, LATS1, LATS2, MST1, TAFAZZIN, TGFB2, VGLL4, WNT5A

Set: PMC5824027 F1
Study: PMC5824027
